Organism: Drosophila melanogaster
Source: TFLink, small-scale evidence

Targets (1):
- erm (earmuff): electrophoretic mobility shift assay [REDfly]; PMID 20965965, 28899667

Transcription factor: E(spl)mbeta-HLH (Enhancer of split mbeta, helix-loop-helix)
